Cytokine induced killer cell, Blood, Breast Cancer
Homo sapiens, CellMarker 2.0

Papers: [Dendritic cells reduce the number and function of CD4+CD25+ cells in cytokine-induced killer cells]. Zhonghua yi xue za zhi 2006 (PMID 16405818)
Tissue: Blood
Condition: Breast Cancer

Marker genes (2):
- NCAM1 (neural cell adhesion molecule 1): reported as CD56; experiment (PMID 16405818)
- CD3: experiment (PMID 16405818)
